GO term: thyroid hormone transmembrane transporter activity
Species: Gallus gallus
Database: Gene Ontology annotations
Description: Enables the transfer of thyroid hormones from one side of a membrane to the other. Thyroid hormone are any of the compounds secreted by the thyroid gland, largely thyroxine and triiodothyronine.
Identifier: GO:0015349
Parent terms: is a secondary active transmembrane transporter activity
Aspect: molecular function
Evidence codes: IBA biological aspect of ancestor; IEA electronic annotation

Genes annotated directly (3):
- SLCO4A1 (solute carrier organic anion transporter family member 4A1): enables, IBA
- SLC7A5 (solute carrier family 7 member 5): enables, IEA
- SLCO1C1 (solute carrier organic anion transporter family member 1C1): enables, IEA
